Organism: Homo sapiens
Source: Enrichr library Virus-Host PPI P-HIPSTer 2020
Set type: human proteins that interact, or are predicted to interact, with a virus or viral protein
Resource: http://phipster.org/

Genes (12):
APP, DNMBP, EP300, GRB2, ITGA4, SRC, STAT1, UBC, YWHAB, YWHAE, YWHAQ, YWHAZ

Set: Human orthopneumovirus matrix protein 2 (gene: M2)
